Organism: Homo sapiens
Source: miEAA, NPInter mature

microRNAs (11):
hsa-miR-1224-3p, hsa-miR-125a-3p, hsa-miR-17-3p, hsa-miR-218-1-3p, hsa-miR-3131, hsa-miR-485-3p, hsa-miR-552-3p, hsa-miR-593-3p, hsa-miR-611, hsa-miR-613, hsa-miR-6884-5p

microRNA set: ZNF407
